cellular response to hyperoxia
Gallus gallus, Gene Ontology annotations

Any process that results in a change in state or activity of a cell (in terms of movement, secretion, enzyme production, gene expression, etc.) as a result of a stimulus indicating increased oxygen tension.

Identifier: GO:0071455
Synonyms: cellular response to hyperoxic stress; cellular response to increased oxygen tension
Parent terms: is a cellular response to increased oxygen levels; is a response to hyperoxia; is a cellular response to chemical stress
Aspect: biological process
Evidence codes: IEA electronic annotation

Genes annotated directly: involved in, IEA (4):
ATG7 CAV1 FAS FOXO1
